Semilunar Valve cell:Heart
Homo sapiens, Enrichr library CellMarker Augmented 2021

Set type: marker genes of a cell type
Resource: http://biocc.hrbmu.edu.cn/CellMarker/

Genes (101):
ABCA12, ACTBL2, ADGRF1, ADGRF4, AGR2, ALDH3B2, AMTN, ANXA8, ANXA8L1, ATP2C2, BPIFA1, C6orf132, CDCP1, CDH3, CEACAM5, CLCA2, CLDN4, COL17A1, CXCL17, DNAH5, DSG3, DUOXA1, EHF, FGFBP1, FOXA1,
FXYD3, GJB3, GJB4, GPR87, GPRC5A, GSDMC, ITGA2, ITGB6, KLF5, KPNA7, KRT13, KRT14, KRT15, KRT16, KRT17, KRT4, KRT5, KRT6A, KRT6B, KRT6C, KRT75, KRT80, LAMA3, LAMB3, LAMC2,
LRRC8E, LY6D, MISP, MMP1, MMP10, MMP12, MMP13, MMP3, MSMB, MUC16, NECTIN4, OSMR, PADI1, PAX9, PITX1, PKP1, PKP3, PLEKHS1, PROM2, PRSS22, PSCA, PTGES, PTHLH, RAET1G, RAET1L,
S100A14, S100A2, SACK1B, SCEL, SCNN1A, SDR16C5, SERPINB13, SERPINB3, SERPINB4, SERPINB5, SERPINB7, SFN, SIX1, SLC6A14, SLITRK6, SPRR1B, SPRR3, SYT8, TACSTD2, TMPRSS11E, TMPRSS4, TNS4, TP63, TRIM29, TSPAN1,
WNT7B
